# kinase inhibitor activity

Organism: Arabidopsis thaliana
Source: Gene Ontology annotations
Aspect: molecular function
Evidence codes: IBA biological aspect of ancestor; IDA direct assay; IEA electronic annotation; IMP mutant phenotype

Binds to and stops, prevents or reduces the activity of a kinase.

Genes annotated directly (2):
- KRP2 (KIP-related protein 2): enables, IDA PMID:10758489
- MAKR1 (membrane-associated kinase regulator): enables, IMP PMID:21289069; IEA; IBA

Genes annotated directly: enables, IEA; IBA (5):
- AT1G53163 (membrane-associated kinase regulator)
- AT3G15250 (TPRXL)
- BKI1 (BRI1 kinase inhibitor 1)
- MAKR3 (membrane-associated kinase regulator)
- MAKR4 (membrane-associated kinase regulator)

Further genes annotated to more specific terms (13):
- AT2G15270 (PRKR-interacting protein)
- AT2G32710 (Cyclin-dependent kinase inhibitor family protein)
- AT4G38810 (Calcium-binding EF-hand family protein)
- FUT11 (fucosyltransferase 11)
- ICK1 (Cyclin-dependent kinase inhibitor family protein)
- ICK3 (Cyclin-dependent kinase inhibitor family protein)
- ICK5 (Cyclin-dependent kinase inhibitor family protein)
- ICK6 (inhibitor/interactor with cyclin-dependent kinase)
- J3 (DNAJ homologue 3)
- KRP6 (KIP-related protein 6)
- MKP2 (MAPK phosphatase 2)
- RWP1 (HXXXD-type acyl-transferase family protein)
- SIM (cyclin-dependent protein kinase inhibitor)

Identifier: GO:0019210
Parent terms: is a enzyme inhibitor activity; is a kinase regulator activity
Child terms with annotated genes: protein kinase inhibitor activity (15)
